# Kif3b

Organism: Mus musculus
Source: miEAA, miRTarBase mature

microRNAs (3):
mmu-miR-136-5p mmu-miR-24-3p mmu-miR-26a-5p
